# regulation of cytoskeleton organization

Organism: Homo sapiens
Source: Harmonizome dataset GO Biological Process Annotations 2025
Set type: biological process
Association: gene-biological process associations from curated gene annotations
Measurement: association by literature curation

Any process that modulates the frequency, rate or extent of the formation, arrangement of constituent parts, or disassembly of cytoskeletal structures. (Gene Ontology, GO_0051493)

Genes (140):
- CYLD (CYLD lysine 63 deubiquitinase)
- TPPP (tubulin polymerization promoting protein)
- MARK2 (microtubule affinity regulating kinase 2)
- BICD1 (BICD cargo adaptor 1)
- ESAM (endothelial cell adhesion molecule)
- PGAP1 (post-GPI attachment to proteins inositol deacylase 1)
- OR2A4 (olfactory receptor family 2 subfamily A member 4)
- HRAS (HRas proto-oncogene, GTPase)
- ARHGAP35 (Rho GTPase activating protein 35)
- EPHA5 (EPH receptor A5)
- ABL2 (ABL proto-oncogene 2, non-receptor tyrosine kinase)
- MAP6D1 (MAP6 domain containing 1)
- PDGFRB (platelet derived growth factor receptor beta)
- PTK2 (protein tyrosine kinase 2)
- RHOC (ras homolog family member C)
- ARAP3 (ArfGAP with RhoGAP domain, ankyrin repeat and PH domain 3)
- EZR (ezrin)
- F11R (F11 receptor)
- STMN3 (stathmin 3)
- IQCJ-SCHIP1 (IQCJ-SCHIP1 readthrough)
- MLST8 (MTOR associated protein MLST8)
- DHDDS (dehydrodolichyl diphosphate synthase subunit)
- PLXNB1 (plexin B1)
- SLC48A1 (solute carrier family 48 member 1)
- RAC2 (Rac family small GTPase 2)
- DVL2 (dishevelled segment polarity protein 2)
- ARAP1 (ArfGAP with RhoGAP domain, ankyrin repeat and PH domain 1)
- TAOK1 (TAO kinase 1)
- DAAM2 (dishevelled associated activator of morphogenesis 2)
- CLN3 (CLN3 lysosomal/endosomal transmembrane protein, battenin)
- IFT54 (intraflagellar transport 54)
- DAPK3 (death associated protein kinase 3)
- ARHGEF5 (Rho guanine nucleotide exchange factor 5)
- RHOF (ras homolog family member F, filopodia associated)
- NEXN (nexilin F-actin binding protein)
- RICTOR (RPTOR independent companion of MTOR complex 2)
- MAP6 (microtubule associated protein 6)
- CLIC4 (CLIC family member 4)
- ARHGAP44 (Rho GTPase activating protein 44)
- PRKAA2 (protein kinase AMP-activated catalytic subunit alpha 2)
- IQGAP2 (IQ motif containing GTPase activating protein 2)
- DVL3 (dishevelled segment polarity protein 3)
- EFNA5 (ephrin A5)
- SORBS3 (sorbin and SH3 domain containing 3)
- DIAPH1 (diaphanous related formin 1)
- ARHGAP18 (Rho GTPase activating protein 18)
- RALA (RAS like proto-oncogene A)
- KATNBL1 (katanin regulatory subunit B1 like 1)
- FAM107A (family with sequence similarity 107 member A)
- CAPN2 (calpain 2)
- PKN2 (protein kinase N2)
- CDC42 (cell division cycle 42)
- SH3BP1 (SH3 domain binding protein 1)
- MAPK1 (mitogen-activated protein kinase 1)
- GSK3A (glycogen synthase kinase 3 alpha)
- PHLDB2 (pleckstrin homology like domain family B member 2)
- RNASE1 (ribonuclease A family member 1, pancreatic)
- RND2 (Rho family GTPase 2)
- TESK1 (testis associated actin remodelling kinase 1)
- CORO1A (coronin 1A)
- ROCK2 (Rho associated coiled-coil containing protein kinase 2)
- SPATA4 (spermatogenesis associated 4)
- CDK2AP2 (cyclin dependent kinase 2 associated protein 2)
- ARHGEF7 (Rho guanine nucleotide exchange factor 7)
- NEDD9 (neural precursor cell expressed, developmentally down-regulated 9)
- HIP1R (huntingtin interacting protein 1 related)
- PKN1 (protein kinase N1)
- CSF1R (colony stimulating factor 1 receptor)
- ARHGEF15 (Rho guanine nucleotide exchange factor 15)
- NGEF (neuronal guanine nucleotide exchange factor)
- MAPK3 (mitogen-activated protein kinase 3)
- MTOR (mechanistic target of rapamycin kinase)
- RND1 (Rho family GTPase 1)
- PFDN2 (prefoldin subunit 2)
- CORO2B (coronin 2B)
- ARHGEF26 (Rho guanine nucleotide exchange factor 26)
- ODAM (odontogenic, ameloblast associated)
- CAMSAP3 (calmodulin regulated spectrin associated protein family member 3)
- CELSR1 (cadherin EGF LAG seven-pass G-type receptor 1)
- BCAS3 (BCAS3 microtubule associated cell migration factor)
- SIGLEC15 (sialic acid binding Ig like lectin 15)
- CRK (CRK proto-oncogene, adaptor protein)
- FZD10 (frizzled class receptor 10)
- MPG (N-methylpurine DNA glycosylase)
- PHLDB1 (pleckstrin homology like domain family B member 1)
- RND3 (Rho family GTPase 3)
- CDK10 (cyclin dependent kinase 10)
- TRPM2 (transient receptor potential cation channel subfamily M member 2)
- PTK2B (protein tyrosine kinase 2 beta)
- PRKCD (protein kinase C delta)
- CLASP1 (cytoplasmic linker associated protein 1)
- SLC4A2 (solute carrier family 4 member 2)
- ABL1 (ABL proto-oncogene 1, non-receptor tyrosine kinase)
- GSK3B (glycogen synthase kinase 3 beta)
- BICD2 (BICD cargo adaptor 2)
- TWF2 (twinfilin actin binding protein 2)
- CAPN6 (calpain 6)
- GRHL3 (grainyhead like transcription factor 3)
- RHOBTB1 (Rho related BTB domain containing 1)
- PDGFRA (platelet derived growth factor receptor alpha)
- PEAK3 (PEAK family member 3)
- S100A8 (S100 calcium binding protein A8)
- S100A9 (S100 calcium binding protein A9)
- RHOBTB2 (Rho related BTB domain containing 2)
- LOC107987545 (olfactory receptor 2A7)
- SNCA (synuclein alpha)
- PDGFA (platelet derived growth factor subunit A)
- MAPT (microtubule associated protein tau)
- RHOQ (ras homolog family member Q)
- SPEF1 (sperm flagellar and cilia associated 1)
- NCOA3 (nuclear receptor coactivator 3)
- FSCN1 (fascin actin-bundling protein 1)
- BAIAP2 (BAR/IMD domain containing adaptor protein 2)
- BST2 (bone marrow stromal cell antigen 2)
- BAIAP2L1 (BAR/IMD domain containing adaptor protein 2 like 1)
- DMTN (dematin actin binding protein)
- CAPN10 (calpain 10)
- TAOK2 (TAO kinase 2)
- P2RX7 (purinergic receptor P2X 7)
- SYDE1 (synapse defective Rho GTPase activating protein 1)
- PLXNA3 (plexin A3)
- CLASP2 (cytoplasmic linker associated protein 2)
- TJP1 (tight junction protein 1)
- ARHGEF19 (Rho guanine nucleotide exchange factor 19)
- GPM6B (glycoprotein M6B)
- RHOG (ras homolog family member G)
- C1D (C1D nuclear receptor corepressor)
- PRKAA1 (protein kinase AMP-activated catalytic subunit alpha 1)
- HCK (HCK proto-oncogene, Src family tyrosine kinase)
- RAPGEF3 (Rap guanine nucleotide exchange factor 3)
- ARHGAP17 (Rho GTPase activating protein 17)
- TRIM36 (tripartite motif containing 36)
- RHOA (ras homolog family member A)
- NAA20 (N-alpha-acetyltransferase 20, NatB catalytic subunit)
- SMIM22 (small integral membrane protein 22)
- ARAP2 (ArfGAP with RhoGAP domain, ankyrin repeat and PH domain 2)
- ROCK1 (Rho associated coiled-coil containing protein kinase 1)
- CCDC88A (coiled-coil and HOOK domain protein 88A)
- EPHA3 (EPH receptor A3)
- ARHGEF16 (Rho guanine nucleotide exchange factor 16)

Link: http://amigo.geneontology.org/amigo/term/GO:0051493
